Organism: Schizosaccharomyces pombe
Source: Gene Ontology annotations
Aspect: biological process
Evidence codes: NAS non-traceable author statement

Genes annotated directly (1):
- ort1 (carboxylic acid transporter): involved in, NAS PMID:24652292

GO term: L-lysine transmembrane import into the mitochondrion
The process in which L-lysine is transported from the cytosol into the mitochondrial matrix.
Identifier: GO:0160256
Parent terms: is a import into the mitochondrion; is a L-lysine transmembrane transport
